Organism: Homo sapiens
Source: Enrichr library Rummagene signatures
Set type: gene sets mined from supplementary tables of open-access papers
Resource: https://rummagene.com/

Labelled down (21):
AGT, ANXA2, ANXA2P2, APOB, CAV2, COL1A2, CTSL, CTSV, ITGB2, KLF10, LGMN, LOX, LOXL3, NDUFAB1, PNKD, PSMB3, RAMP2, SCD, SLC2A1, SMOC2, VCAM1

Gene set: PMC9538974-JCB 202111137 TableS3.xlsx-AD16 EX527 Down Genes GO BP-Unnamed 33
Study: PMC9538974
